Disease: familial episodic pain syndrome 3
Species: Drosophila melanogaster
Database: Alliance of Genome Resources disease annotations
Description: A familial episodic pain syndrome characterized by early childhood onset of intense episodic pain mainly affecting the distal lower extremities, but sometimes also the upper extremities, with pain cycles lasting several days and exacerbated by fatigue that has material basis in heterozygous mutation in the SCN11A gene on chromosome 3p22.
Identifier: DOID:0111731
Synonyms: FAMILIAL EPISODIC PAIN SYNDROME WITH PREDOMINANTLY LOWER LIMB INVOLVEMENT; FEPS3
Parent terms: is a autosomal dominant disease; is a familial episodic pain syndrome
Evidence codes: IEA electronic annotation

Associated genes (1):
- para (paralytic): implicated via orthology, IEA based on SCN11A (Hsa), Scn11a (Mmu)
